Organism: Rattus norvegicus
Source: Rat Genome Database disease ontology annotations
Evidence codes: IAGP association of genotype and phenotype; IDA direct assay; IEP expression pattern; ISO sequence orthology

Genes annotated directly (34):
- Abcb11 (ATP binding cassette subfamily B member 11): ISO from ClinVar PMID:20414253
- Abcc2 (ATP binding cassette subfamily C member 2): IDA PMID:16899240; IEP PMID:8662992; ISO from CTD PMID:16611851 | treatment, ISO PMID:15846474
- Abcc3 (ATP binding cassette subfamily C member 3): IEP PMID:16543292
- Alas2 (5'-aminolevulinate synthase 2): IEP PMID:8351413
- Ap1s1 (adaptor related protein complex 1 subunit sigma 1): ISO from ClinVar PMID:19057675
- Bcl2 (BCL2, apoptosis regulator): IEP PMID:26459859
- Calb1 (calbindin 1): IEP PMID:12204357
- Champ1 (chromosome alignment maintaining phosphoprotein 1): ISO from ClinVar PMID:25741868
- Col7a1 (collagen type VII alpha 1 chain): ISO from ClinVar PMID:25741868
- Csf3 (colony stimulating factor 3): ISO from CTD PMID:8602625
- F7 (coagulation factor VII): IEP PMID:14724430
- Gata6 (GATA binding protein 6): ISO from ClinVar PMID:25741868
- Grin2b (glutamate ionotropic receptor NMDA type subunit 2B): ISO from ClinVar PMID:25741868
- Gtpbp3 (GTP binding protein 3): ISO from ClinVar PMID:25741868
- Hgf (hepatocyte growth factor): treatment, ISO PMID:9073133
- Hmbs (hydroxymethylbilane synthase): IEP PMID:3963818
- Jag1 (jagged canonical Notch ligand 1): ISO from ClinVar PMID:25741868
- Med13l (mediator complex subunit 13L): ISO from ClinVar PMID:25741868
- Ndufaf5 (NADH:ubiquinone oxidoreductase complex assembly factor 5): ISO from ClinVar PMID:25741868
- Pkd2 (polycystin 2, transient receptor potential cation channel): ISO from ClinVar PMID:25741868
- Scn2a (sodium voltage-gated channel alpha subunit 2): ISO from ClinVar PMID:23935176
- Setbp1 (SET binding protein 1): ISO from ClinVar PMID:20436468
- Sgpl1 (sphingosine-1-phosphate lyase 1): ISO from ClinVar PMID:25741868
- Slco1b2 (solute carrier organic anion transporter family member 1B2): ISO from CTD PMID:18296417
- Sod2 (superoxide dismutase 2): treatment, ISO PMID:27019981
- Spop (speckle type BTB/POZ protein): ISO from ClinVar PMID:25741868
- Sptb (spectrin, beta, erythrocytic): ISO from ClinVar PMID:25741868
- Stxbp1 (syntaxin binding protein 1): ISO from ClinVar PMID:18414213
- Tnf (tumor necrosis factor): ISO from CTD PMID:10379864
- Tsc1 (TSC complex subunit 1): ISO from ClinVar PMID:25741868
- Ugp2 (UDP-glucose pyrophosphorylase 2): ISO from ClinVar PMID:25741868
- Ugt1a1 (UDP glucuronosyltransferase family 1 member A1): IAGP PMID:15753292; ISO from CTD PMID:20194756; ISO PMID:21993917 | severity, ISO PMID:16609363 | susceptibility, ISO PMID:10091405
- Ugt1a1<j>: IAGP PMID:15753292
- Vipas39 (VPS33B interacting protein, apical-basolateral polarity regulator, spe-39 homolog): ISO from ClinVar PMID:20190753

Genes annotated directly: ISO from ClinVar (7):
- Pura (purine rich element binding protein A)
- Dyrk1a (dual specificity tyrosine phosphorylation regulated kinase 1A)
- Ppp2r5d (protein phosphatase 2, regulatory subunit B', delta)
- Csnk2a1 (casein kinase 2 alpha 1)
- Hivep2 (HIVEP zinc finger 2)
- Asxl3 (ASXL transcriptional regulator 3)
- Slc30a9 (solute carrier family 30 member 9)

Further genes annotated to more specific terms (98):
Abcb4, Adamts13, Add2, Adipoq, Adm, Akr1d1, Alb, Ank1, Ap5z1, Arid1a, Asl, Atp7b, Atp8b1, Blvra, Cacna1d, Cad, Ccl2, Ccl25, Cd14, Cfh, Chd2, Clcn5, Col1a1, Cplane1, Cyp1a1,
Cyp1a2, Dhodh, Epb42, Ext1, Ezh1, Fancb, Fbn1, Fcsk, Fech, G6pd, Gaa, Galt, Gch1, Gpi, Gpt, Gys2, Hbb-b1, Hcfc1, Hfe, Hmgb1, Hmox1, Icam1, Ikbkb, Invs, Irf5,
Klf1, Lbp, Lrba, Mast3, Nbas, Ncor1, Nf1, Notch2, Nr1i2, Nsd1, Pcna, Piezo1, Pogz, Pprc1, Rab27a, Raf1, Rbp4, Rdx, Reln, Rnf213, Rnu6atac, Shank1, Sin3a, Slc25a13, Slc26a3,
Slc45a2, Slc4a1, Slc7a7, Slco1a1, Slco1a4, Slco1b2<em1Myliu>, Spta1, Szt2, Tbck, Tbx1, Tbx19, Tlr2, Ucp2, Ugt1a2, Ugt1a3, Ugt1a5, Ugt1a6a, Ugt1a8, Ugt1a9, Umps, Unc80, Usp53, Vps33b

Disease: bilirubin metabolic disorder
An inherited metabolic disorder that involves elevated levels of bilirubin resulting from disruption of bilirubin metabolism.
Identifier: DOID:2741
Synonyms: bilirubinemia; bilirubinemias; hyperbilirubinaemia; hyperbilirubinemia; hyperbilirubinemias
Parent terms: is a inherited metabolic disorder; is a Pathologic Processes
Child terms with annotated genes: kernicterus (1); Gilbert syndrome (6); Crigler-Najjar syndrome (7); Neonatal Hyperbilirubinemia (21); Jaundice (80); Hereditary Hyperbilirubinemia (14)
